Transcription factor: MAFB (MAF bZIP transcription factor B)
Species: Homo sapiens
Database: ChEA3 tissue library, lung
Content: genes co-expressed with the factor in samples of this tissue

Co-expressed genes (300):
CSF1R, HK3, CTSS, MPEG1, FPR3, ADA2, SPI1, LILRB2, CD4, EMILIN2, TYMP, ITGAM, NCF2, NFAM1, CD74, SLC15A3, HLA-DRA, ITGAX, CLEC10A, MAN2B1, CLEC7A, HLA-DPA1, HCK, TFEC, RNASE6,
SLC43A2, FCGRT, SLCO2B1, CD83, HLA-DMB, SIGLEC1, CYBB, C1QC, OLR1, FGR, CD300E, HBEGF, HLA-DPB1, CD163, SAMHD1, TLR8, C2, HLA-DOA, CD86, GLUL, FCGR2C, FCGR1CP, ACSL1, CCR1, SEMA4A,
MS4A14, OTUD1, IL6R, LILRB3, SLC11A1, CSF2RB, FCGR1BP, SGK1, BCL6, LAPTM5, CD300LF, ETS2, LILRB1, ADPRH, WAS, LYZ, RASSF4, ALOX5, THEMIS2, RNF144B, HLA-DMA, CXCL16, TLR4, IQSEC1, OSCAR,
CD14, FGL2, STAB1, MARCHF1, MS4A6A, HLA-DQB1, MRC1, CFP, MS4A7, CMKLR1, COL8A2, LILRB4, SIGLEC9, C1QA, CSRNP1, C3AR1, FCGR3A, CD1D, ICAM4, CCRL2, CTSZ, NCKAP1L, RAPGEF1, IRAK3, TLR2,
ATP6V1B2, SLC49A3, LAIR1, CD68, NLRP3, GK, ZMYND15, CLEC5A, PTPRE, SERPINA1, GAS7, SIRPA, C9orf72, CD300LB, FGD2, KLF4, PARVG, ARRB2, AIF1, IRF8, HLA-DRB1, C5AR1, FKBP15, SCPEP1, ACP5,
DOCK2, NRROS, GRK3, KDM6B, CD302, FCGR1A, FCGR2B, IL1B, TREM2, THBD, OR2B11, TREM1, ZFP36, SUSD6, WDFY4, GM2A, DOK3, PPP1R15A, CXCL3, PSAP, SERPING1, C1QB, PTAFR, ADRA2B, SIDT2,
SOCS3, LYN, FCN1, FAM20A, RNF19B, LPL, RNF130, SYK, PELI1, NR4A3, PLEKHO2, PRKCD, ACOD1, LILRA6, TLR1, APOE, RAB20, APOBR, CLIC2, MARCO, EGR2, ADCY7, ADAMTSL4, ALDH2, HNMT,
TOM1, IFI30, SH2B3, MS4A4A, PER1, LY86, LILRB5, C1orf162, NAPSB, PLXNC1, SIRPB2, DENND5A, ASAH1, MAP3K8, CPVL, MMP19, NFKBIZ, SLAMF8, STX11, CIITA, PIK3R5, NCF4, ADAP2, DPYD, TLR7,
OSBPL11, LGALS9, NLRC4, BTG2, SLC27A3, RASGEF1B, RP11-779O18.2, PLCB2, APOC1, FLVCR2, TNFRSF14, ADGRE2, ARHGAP31, STX12, GADD45B, GRN, CYRIA, GPR34, P2RY13, TNFSF13, P2RX7, RNF13, CEBPA, PLXDC2, ASTL,
IL3RA, GLIPR2, HRH2, TNFSF12, RP11-848G14.5, LRRC25, TMEM88, MSR1, FBP1, SLFN11, COLEC12, PLBD1, AQP9, CNDP2, MFSD2A, NXF1, PILRA, MGAT1, LONRF3, CST3, CSGALNACT2, RGCC, ICAM1, TYROBP, CDH23,
CD1C, PLK3, CLEC4A, JUN, CTSB, GSN, RNASET2, PPP1R15B, RARA, B3GNT5, FPR2, MYD88, CXCL2, RALGDS, HLA-DRB3, ZC3H12A, SIRPB1, TBC1D9, IL1RN, CAPG, CEBPD, ARAP1, FCHO2, FPR1, STAT3,
GAB2, LTA4H, MYO1F, NAGA, IL1R1, DUSP1, CD40, JAK2, RASSF2, MCEMP1, SAT1, STAC3, CTSH, GSAP, C19orf38, DOCK8, DPEP2, FMNL1, ADORA3, MR1, CTSO, ABCG1, ITGB2, DHX58, PPT1
